GO term: histone H4K20me3 reader activity
Species: Xenopus tropicalis
Database: Gene Ontology annotations
Description: A histone reader that recognizes a histone H4 trimethylated at lysine 20.
Identifier: GO:1990889
Parent terms: is a histone H4 reader activity
Aspect: molecular function
Evidence codes: IBA biological aspect of ancestor

Genes annotated directly (1):
- pwp1 (PWP1 homolog, endonuclein): enables, IBA
